# GOBP_CELL_CELL_JUNCTION_ORGANIZATION

Organism: Mus musculus
Source: MSigDB 2026.2.Mm, GO biological process

cell-cell junction organization

Members (212):
Abcc8, Abi2, Ace, Ace2, Actb, Actg1, Actn4, Acvrl1, Adam10, Add1, Afdn, Agt, Ajm1, Aplnr, Arl2, Bhlha15, Bmp6, Camsap3, Cav1, Ccm2, Cd177, Cd2ap, Cd9, Cdc42, Cdh1,
Cdh10, Cdh11, Cdh12, Cdh13, Cdh15, Cdh17, Cdh18, Cdh19, Cdh2, Cdh20, Cdh22, Cdh24, Cdh26, Cdh3, Cdh4, Cdh5, Cdh6, Cdh7, Cdh8, Cdh9, Cdhr18, Ceacam1, Cgn, Cldn1, Cldn11,
Cldn18, Cldn19, Cldn23, Cldn3, Cldn5, Cldn6, Cldn7, Cldn9, Clmp, Cntnap1, Cntnap2, Crb3, Csf1r, Csk, Ctnna1, Ctnnb1, Cxadr, Dlg1, Dlg5, Dsc1, Dsg2, Dsg3, Dsp, Ect2, Efnb2,
Epb41l3, Epha2, Epha4, Ephb2, Esam, Ext1, F11r, F2r, F2rl1, Fbf1, Fer, Fermt2, Fkrp, Flcn, Flna, Flot1, Frmpd2, Fscn1, Fzd5, Gdf2, Gja1, Gja5, Gjb2, Gjb6, Gjc1,
Gjd3, Gnpat, Gpbar1, Grhl1, Grhl2, Hdac7, Heg1, Hipk1, Hnf4a, Hopx, Ikbkb, Il17a, Il1b, Ildr1, Inava, Irx3, Itgb1, Jam3, Jup, Kifc3, Kirrel1, Kprp, Lims1, Lims2, Lsr,
Lypd10, Lypd11, Marveld2, Marveld3, Micall2, Mpdz, Mpp7, Mpz, Mtss1, Mylk3, Myo1c, Nectin1, Nedd4l, Nf2, Nfasc, Nphp1, Nphp4, Nphs1, Nr1h4, Numb, Numbl, Ocel1, Ocln, Pak2, Pard3,
Pard6a, Patj, Pdcd6ip, Pecam1, Perp, Pkhd1, Pkn2, Pkp1, Pkp2, Pkp3, Pkp4, Plec, Plekha7, Pmp22, Pof1b, Prkaca, Prkca, Prkch, Prkci, Prtn3, Ptpn23, Ptpro, Rab13, Rac1, Ramp2,
Rdx, Rhoa, Rhoc, Rock1, Rock2, Rps6, Shroom2, Slc32a1, Slc39a9, Smad3, Smad7, Snai1, Snai2, Specc1l, Srf, Svep1, Tbcd, Tbx5, Tgfb1, Tgfb2, Tgfb3, Tgfbr1, Tjp1, Tjp2, Tjp3,
Tmigd1, Tnf, Trpv4, Ugt8a, Vcl, Vdr, Vegfa, Wdr1, Whrn, Wnt11, Xirp2, Zfp703

Exact source: GO:0045216
